# glaucoma

Organism: Homo sapiens
Source: Rat Genome Database disease ontology annotations
Evidence codes: EXP inferred from experiment; IAGP association of genotype and phenotype; IDA direct assay; IEA electronic annotation; IEP expression pattern; IMP mutant phenotype; ISO sequence orthology; ISS sequence or structural similarity

An eye disease that is characterized by an unstable or a sustained increase in the intraocular pressure which the eye cannot withstand without damage to its structure or impairment of its function.

Genes annotated directly (85):
- ACE2 (angiotensin converting enzyme 2): treatment, ISO PMID:23702784
- ADAMTS17 (ADAM metallopeptidase with thrombospondin type 1 motif 17): IAGP from ClinVar PMID:25741868
- AGO2 (argonaute RISC catalytic component 2): exacerbates, IMP PMID:29392316
- ANXA3 (annexin A3): ISO PMID:18055803
- APOA4 (apolipoprotein A4): IEP PMID:21078314
- APOE (apolipoprotein E): IEA from GAD PMID:15118671
- ARHGEF12 (Rho guanine nucleotide exchange factor 12): IAGP from ClinVar PMID:25741868
- ATF2 (activating transcription factor 2): ISO PMID:17586494
- BAD (BCL2 associated agonist of cell death): ISO PMID:16103353
- BAX (BCL2 associated X, apoptosis regulator): ISO PMID:24357921
- BCL2 (BCL2 apoptosis regulator): ISO PMID:24357921
- BDNF (brain derived neurotrophic factor): ISO PMID:10711692 | treatment, IDA PMID:19422885; IMP PMID:32872441; ISO PMID:21498611
- BECN1 (beclin 1): ISO PMID:22476098
- BEX3 (brain expressed X-linked 3): ISO PMID:19682984
- CCND2 (cyclin D2): ISO PMID:18055803
- CCR5 (C-C motif chemokine receptor 5): IEP PMID:16159632
- CDK13 (cyclin dependent kinase 13): IAGP from ClinVar PMID:25741868
- CDKN1B (cyclin dependent kinase inhibitor 1B): ISO PMID:16707124
- CDKN2A (cyclin dependent kinase inhibitor 2A): EXP from CTD PMID:21532571
- CDKN2B (cyclin dependent kinase inhibitor 2B): EXP from CTD PMID:21532571
- CFH (complement factor H): IEP PMID:20484586
- CNTF (ciliary neurotrophic factor): IDA PMID:19060281 | ameliorates, ISO PMID:14725620
- COL4A1 (collagen type IV alpha 1 chain): IAGP from ClinVar PMID:3691802
- CREBBP (CREB binding lysine acetyltransferase): IAGP from ClinVar PMID:17576681
- CX3CR1 (C-X3-C motif chemokine receptor 1): ISO PMID:24989686
- CYP1B1 (cytochrome P450 family 1 subfamily B member 1): IAGP from ClinVar; IAGP from ClinVar PMID:17164573
- EEF2 (eukaryotic translation elongation factor 2): IDA PMID:20107165
- EPO (erythropoietin): IDA PMID:17554621; IEP PMID:19741249; ISO PMID:17554621
- EPOR (erythropoietin receptor): ISO PMID:17554621
- FAS (Fas cell surface death receptor): IEP PMID:19043361
- FOXC1 (forkhead box C1): IAGP PMID:18498376
- FOXD3 (forkhead box D3): IEP PMID:28990066
- FREM2 (FRAS1 related extracellular matrix 2): IAGP from ClinVar PMID:25741868
- GEM (GTP binding protein overexpressed in skeletal muscle): ISO PMID:28990066
- GNAQ (G protein subunit alpha q): IAGP from ClinVar PMID:23656586
- HDAC1 (histone deacetylase 1): IEP PMID:28990066; ISO PMID:28990066
- HEPH (hephaestin): IEP PMID:28990066
- HLA-DQB1 (major histocompatibility complex, class II, DQ beta 1): susceptibility, IAGP PMID:10511023
- HLA-DRB1 (major histocompatibility complex, class II, DR beta 1): susceptibility, IAGP PMID:10511023
- HNF4A (hepatocyte nuclear factor 4 alpha): IEP PMID:28990066
- ID1 (inhibitor of DNA binding 1): IEP PMID:28990066
- IDS (iduronate 2-sulfatase): IAGP from ClinVar PMID:11858372
- JUN (Jun proto-oncogene, AP-1 transcription factor subunit): IEP PMID:28990066
- KCNA1 (potassium voltage-gated channel subfamily A member 1): IAGP from ClinVar PMID:28492532
- KLHL7 (kelch like family member 7): IAGP from ClinVar; IAGP from ClinVar PMID:27392078
- LINGO1 (leucine rich repeat and Ig domain containing 1): treatment, IMP PMID:19422885
- LTBP2 (latent transforming growth factor beta binding protein 2): EXP from CTD PMID:19361779; IAGP from ClinVar PMID:25741868
- MAP1LC3A (microtubule associated protein 1 light chain 3 alpha): ISO PMID:24136224
- MAS1 (MAS1 proto-oncogene, G protein-coupled receptor): treatment, ISO PMID:23702784
- MIR145 (microRNA 145): ameliorates, ISO PMID:34291866
- MIR200C (microRNA 200c): treatment, ISO PMID:23272142
- MMP9 (matrix metallopeptidase 9): IEP PMID:16185954
- MUC5AC (mucin 5AC, oligomeric mucus/gel-forming): IEP PMID:16809382
- MYLK (myosin light chain kinase): EXP from CTD PMID:20375339
- MYOC (myocilin): EXP from CTD PMID:30389787; IAGP from ClinVar; IAGP from ClinVar PMID:10196380; 9 more
- NEFH (neurofilament heavy chain): ISO PMID:28498493
- NF1 (neurofibromin 1): IAGP from ClinVar PMID:10712197
- NGF (nerve growth factor): ISO PMID:18938194
- NGFR (nerve growth factor receptor): ISO PMID:20943663
- NHS (NHS actin remodeling regulator): IAGP from ClinVar PMID:14564667
- NMNAT3 (nicotinamide nucleotide adenylyltransferase 3): treatment, ISO PMID:24136224
- NTRK1 (neurotrophic receptor tyrosine kinase 1): ISO PMID:18817846; ISO PMID:20943663
- NTRK2 (neurotrophic receptor tyrosine kinase 2): ISO PMID:10711692; ISO PMID:20357199 | treatment, ISO PMID:32872441
- OPA1 (OPA1 mitochondrial dynamin like GTPase): IAGP from ClinVar | treatment, ISO PMID:18936150; ISO PMID:20664796
- OPTN (optineurin): susceptibility, IAGP PMID:16148883
- PBX1 (PBX homeobox 1): IEP PMID:28990066; ISO PMID:28990066
- PTCH1 (patched 1): IAGP from ClinVar PMID:25637381
- PTGS1 (prostaglandin-endoperoxide synthase 1): IEP PMID:11391707
- PTPN11 (protein tyrosine phosphatase non-receptor type 11): IEP PMID:30341011; ISO PMID:30341011 | treatment, ISO PMID:30341011
- RFTN1 (raftlin, lipid raft linker 1): IEP PMID:28990066; ISO PMID:28990066
- SELENBP1 (selenium binding protein 1): IEP PMID:28990066
- SERPINE1 (serpin family E member 1): IEP PMID:15710819
- SLC4A4 (solute carrier family 4 member 4): EXP from CTD PMID:18614622
- SNCG (synuclein gamma): IEP PMID:18728752; ISO PMID:11933054
- SQSTM1 (sequestosome 1): ISO PMID:24136224
- TDRD7 (tudor domain containing 7): EXP from CTD PMID:21436445
- TEK (TEK receptor tyrosine kinase): IAGP from ClinVar PMID:25741868
- TGFB2 (transforming growth factor beta 2): EXP from CTD PMID:20375339
- TNF (tumor necrosis factor): ISO PMID:17151265; ISO PMID:20574020; ISO PMID:22802951
- TXN (thioredoxin): ISO PMID:18701913
- TXNIP (thioredoxin interacting protein): ISO PMID:18701913
- VEGFA (vascular endothelial growth factor A): ISO PMID:18728749; ISO PMID:23416159
- WDR36 (WD repeat domain 36): susceptibility, IAGP PMID:17960130; IAGP PMID:19347049; IAGP PMID:22025897
- XYLT2 (xylosyltransferase 2): IAGP from ClinVar PMID:26027496
- ZEB1 (zinc finger E-box binding homeobox 1): IAGP from ClinVar PMID:16252232

Genes annotated directly: IAGP from ClinVar (7):
- ARID1B (AT-rich interaction domain 1B)
- BCOR (BCL6 corepressor)
- BPTF (bromodomain PHD finger transcription factor)
- CHD7 (chromodomain helicase DNA binding protein 7)
- FAT4 (FAT atypical cadherin 4)
- PRPS1 (phosphoribosyl pyrophosphate synthetase 1)
- TBCE (tubulin folding cofactor E)

Genes annotated directly: ISS from MouseDO (4):
- METTL23 (methyltransferase 23, arginine)
- LGR4 (leucine rich repeat containing G protein-coupled receptor 4)
- PITX2 (paired like homeodomain 2)
- SH3PXD2B (SH3 and PX domains 2B)

Further genes annotated to more specific terms (90):
CAV1 CAT IFIH1 PRSS56 ADIPOQ CRP ESR2 GMDS TP53 FBN1 IL6 GUCY1A1 COL11A1 GPNMB LOXL1 TBK1 IL2 TYR SOD2 COL18A1 PLEKHA7 HGF SLC19A2 KCNQ2 TLCD5
GSTM1 THBS1 ACVR1 VLDLR LAMB2 GLUL STRA6 EFEMP1 MEIS2 IL10 ADAMTS10 APOC3 NTF4 FERMT2 PAX6 EPDR1 ADRB1 FLT1 SBF2 CDKN1A COL6A3 SOD1 AGPAT1 MBL2 TRPM3
ELN SLC1A1 FASTKD1 AFAP1 CDKN2B-AS1 CARD10 PTGS2 MTHFR ANAPC2 CHAT CLU SLC1A3 NOS3 GLIS3 TFAP2B NTM TAP1 RBMS3 PON1 MYRF FNDC3B EDN1 ASB10 CAV2 TLR4
IFT140 CACNA1A KDR HSPD1 COL1A1 DDX3X POMP ADRB2 LYST ATXN2 OGG1 TMCO1 MMP1 GSTT1 TXNRD2

Identifier: DOID:1686
Synonyms: glaucomas
Parent terms: is a eye disease; is a ocular hypertension
Child terms with annotated genes: primary congenital glaucoma (8); proximal renal tubular acidosis-ocular anomaly syndrome (1); Weill-Marchesani syndrome 2 (1); cataract 50 with or without glaucoma (1); anterior segment dysgenesis 3 (2); anterior segment dysgenesis 4 (1); open-angle glaucoma (78); phacogenic glaucoma (19); angle-closure glaucoma (23); neovascular glaucoma (3); Normal Tension Glaucoma (2); Microspherophakia (3); Glaucoma 3, Primary Infantile, B (3); Early-Onset Glaucoma (1)
